Transcription factor: ELF1 (E74 like ETS transcription factor 1)
Species: Homo sapiens
Database: TransmiR v3, literature

Activated microRNAs (1):
- hsa-mir-152: A549;H446, ChIP, Luciferase reporter assay; PMID 36846943
